Organism: Homo sapiens
Source: miEAA, GO Annotations indirect mature

microRNAs (73):
- hsa-miR-208a-3p
- hsa-miR-22-3p
- hsa-miR-200c-3p
- hsa-miR-6731-5p
- hsa-miR-6878-5p
- hsa-miR-499a-5p
- hsa-miR-331-3p
- hsa-miR-124-3p
- hsa-miR-4641
- hsa-miR-181a-5p
- hsa-miR-1273h-5p
- hsa-miR-1225-3p
- hsa-miR-7977
- hsa-miR-4266
- hsa-miR-9-5p
- hsa-miR-4779
- hsa-miR-199b-5p
- hsa-let-7b-5p
- hsa-miR-138-5p
- hsa-miR-887-5p
- hsa-miR-373-3p
- hsa-miR-126-3p
- hsa-miR-128-3p
- hsa-miR-449b-5p
- hsa-miR-30c-1-3p
- hsa-miR-204-5p
- hsa-miR-181c-5p
- hsa-miR-23b-3p
- hsa-miR-4768-3p
- hsa-miR-520c-3p
- hsa-miR-217-5p
- hsa-miR-181b-5p
- hsa-miR-548at-5p
- hsa-miR-4738-5p
- hsa-miR-34a-5p
- hsa-miR-155-3p
- hsa-miR-132-3p
- hsa-miR-450a-1-3p
- hsa-miR-133b
- hsa-miR-8060
- hsa-miR-30c-2-3p
- hsa-miR-6779-5p
- hsa-miR-221-3p
- hsa-miR-199a-5p
- hsa-miR-3658
- hsa-miR-3122
- hsa-miR-6780a-5p
- hsa-miR-543
- hsa-miR-155-5p
- hsa-miR-449a
- hsa-miR-192-5p
- hsa-miR-34a-3p
- hsa-miR-6788-5p
- hsa-miR-215-5p
- hsa-miR-6807-5p
- hsa-miR-216a-5p
- hsa-let-7c-5p
- hsa-miR-1233-3p
- hsa-miR-6134
- hsa-miR-3689b-3p
- hsa-miR-7856-5p
- hsa-miR-3689c
- hsa-miR-3913-5p
- hsa-miR-30b-3p
- hsa-miR-92a-3p
- hsa-miR-6513-5p
- hsa-miR-29c-3p
- hsa-miR-142-5p
- hsa-miR-8085
- hsa-miR-4695-5p
- hsa-miR-3689a-3p
- hsa-miR-4474-5p
- hsa-miR-208b-3p

microRNA set: regulation of brown fat cell differentiation (GO:0090335)
